THROMBOCYTOPENIA 13
Homo sapiens, Rat Genome Database disease ontology annotations

This disease is an autosomal recessive disorder characterized mainly by congenital thrombocytopenia resulting in increased bleeding. Platelets tend to be enlarged (macrothrombocytopenia) and/or gray and show functional defects.

Identifier: DOID:9006866
Synonyms: syndromic thrombocytopenia-13; THC13; thrombocytopenia 13, syndromic; thrombocytopenia, autosomal recessive, 13
Parent terms: is a thrombocytopenia
Evidence codes: IAGP association of genotype and phenotype

Genes annotated directly (1):
- GALE (UDP-galactose-4-epimerase): IAGP from ClinVar; IAGP from OMIM; IAGP from ClinVar PMID:16301867; 2 more
